Disease: Budd-Chiari syndrome
Species: Homo sapiens
Database: Rat Genome Database disease ontology annotations
Description: A hepatic vascular disease that is characterized by a spectrum of disease states, including anatomic abnormalities and hypercoagulable disorders, resulting in hepatic venous outflow occlusion.
Identifier: DOID:11512
Synonyms: BDCHS; Chiari's syndrome; Chiaris syndrome; Chiari syndrome; hepatic vein thrombosis; hepatic venous outflow obstruction
Parent terms: is a syndrome; is a hepatic vascular disease; is a Venous Thrombosis
Evidence codes: EXP inferred from experiment; IAGP association of genotype and phenotype; IEP expression pattern

Genes annotated directly (4):
- APOA1 (apolipoprotein A1): IEP PMID:21145806
- F5 (coagulation factor V): EXP from CTD; IAGP from ClinVar; IAGP from ClinVar PMID:11950065; 4 more | disease progression, IAGP PMID:26238013 | severity, IAGP PMID:16825912; IAGP PMID:29771426 | susceptibility, IAGP from OMIM; IAGP PMID:9245936
- JAK2 (Janus kinase 2): EXP from CTD PMID:16762626; IAGP from OMIM
- MTHFR (methylenetetrahydrofolate reductase): IAGP PMID:12221667 | susceptibility, IAGP PMID:26238013
